CENPB (centromere protein B)
Homo sapiens, ChEA3 tissue library, hematopoietic

Content: genes co-expressed with the factor in samples of this tissue

Co-expressed genes (300):
U2AF2 PTBP1 NACC1 SCRIB NELFB SDF4 TRAF7 FBXL19 SCAF1 SENP3 SEC61A1 MAZ TELO2 ARHGDIA PPP6R1 LMNB2 KHSRP SLC52A2 AKT1 ACTN4 CLUH TRIM28 ERF EIF5A EIF4G1
PRPF19 LRFN4 ZNF768 YKT6 NOP9 GANAB CLPTM1 MTA2 LAMP1 CAPN15 APH1A TMEM102 ZBTB12 KLF16 EIF4A1 ESRRA DAZAP1 ANAPC2 ZNF598 PSMD3 HNRNPUL1 RALY GJD3 ATAD3A NEURL4
PRR12 PRRC2A HNRNPUL2-BSCL2 HNRNPL AP1S1 CALM3 ABHD17A SURF4 CCAR2 USP5 FLNA CSNK1G2 DCAF15 SF3A2 BOP1 BTBD2 DPP7 TMEM250 RBM42 DVL1 INPPL1 TMEM259 EEF2 CLCN7 P4HB
LMNB1 PPP1R9B MTA1 SSBP4 SLC39A7 CHTF8 PKN1 HDGF AP3D1 CHPF2 HSF1 GNB2 PCYT2 UBE2M CFL1 LMF2 RAB35 DNAJC5 GSK3A TTLL12 LRRC59 RAB5C EIF4H SH3BP5L CCDC106
ABHD16B WDR5 GNB1 RECQL4 NDOR1 TOMM40 ATP13A1 KCNAB2 NFE2L1 IMPDH1 SBNO2 BAG6 ZNF865 CORO1B SLC38A10 QSOX1 MLLT1 MAF1 PCNX3 INO80E UPF1 CYC1 DGKZ RPS6KA4 CCDC85B
RAVER1 ATXN7L3 SART1 SREBF2 SCYL1 DGCR2 BLTP2 PFN1 MAP7D1 NSMF MGAT4B ATP1A1 UBTF PIEZO1 ZNF777 SNRNP70 HMGA1 PHRF1 TSC22D4 SLC25A10 STUB1 H2AX SYMPK PNPLA6 DDX54
ATXN2L KCTD17 PGAP6 AC005943.2 FBXW5 SLC2A4RG PKM ILF3 RPS2 G6PD ZDHHC8 MYH9 PPP1R12C CIC OGFR RP11-5A19.5 USP19 IRAK1 TAOK2 KIFC2 ACADVL MTSS2 TTYH3 ISOC2 TLN1
CEP131 ARFGAP1 SRRT TBC1D9B MAN2B1 CSK TMEM129 MOGS DNM2 ATP2A2 NUP210 SREBF1 CAPN1 PFKL CTC-281F24.5 MRPL12 SLC4A2 RANGAP1 RP11-201K10.3 CLSTN1 NRROS FASN CALR ZNF787 INTS1
RAB40C GNAI2 NCLN TNRC18 RRS1 PES1 RP11-343C2.11 NUCB1 LZTS2 CHERP SPINDOC ZC3H7B CTB-50L17.10 GRK2 HDLBP NIBAN2 SBF1 OGDH NCOR2 HNRNPUL2 EIF3B RP11-958N24.1 UBA1 SNAPC2 ARHGEF2
ISY1-RAB43 PLPPR2 HNRNPM YWHAG MARK2 FUT7 MEIS3P1 VARS1 CNOT3 REXO1 YBX1 HIRA FURIN LPCAT1 KDM5C NDST1 HDAC10 CARM1 SUN2 SZRD1 PCBP1 ADAT3 MSN FAAP100 ZNF646
CTU1 SMG5 CLEC11A IDH2 PLEC PLXNB2 GRINA PRELID1 HNRNPK FLII ELK1 HRAS RPL28 AJM1 ACAP3 PPAN-P2RY11 TLE5 STAC3 SH3BP1 CTSZ PBX2 LSM14B LASP1 PGAM1 RPP25
CPSF1 KLHL17 WDR1 NOMO2 SND1 HMG20B FAM168B MGAT1 HSPBP1 VCP PPP1R14B ATN1 ZNF316 PARP10 FREY1 TPRN SSRP1 RPL6 DOT1L CTD-2228K2.1 SLC75A1 PPDPF DLST USF2 PACSIN3
